Organism: Homo sapiens
Source: ChEA3 tissue library, skin
Content: genes co-expressed with the factor in samples of this tissue

Co-expressed genes (300):
MDN1, ZNF525, AC124312.1, ACVR2B, CECR2, ZNF462, N4BP2, ZNF678, RP5-1155K23.4, JMJD1C, ZNF850, NANOG, POU2F1, DCP2, STRBP, TET1, MED12L, TRIM71, LIN28A, LRAT, SALL4, ZNF732, BNIP3P22, ZNF551, ANKRD18CP,
WNK3, H1-3, JARID2, ZNF107, BNIP3P9, DPPA4, ZNF589, JADE1, RBM15, ZNF43, NR6A1, MYSM1, CHD7, USP9X, ZNF92, TUNAR, ZNF714, ADGRV1, KDM6A, HELLS, LIG3, MATR3, BEND4, ZNF724, VASH2,
ADCY2, ZNF141, DNMT3B, CRIP3, UBR5, GRID2, L1TD1, USP44, RP11-277E18.2, KDM5B, H2BC9, FZD5, SEMA6A, ZNF90, LIN28B, CTD-2561J22.2, RP11-168P6.2, RAB11FIP4, RIF1, PIM2, CRIPTO, KLKB1, LRP6, NFE2L3, SP4,
ADD2, NDUFB8P1, RP11-313J2.1, ZFP42, H1-6, RAB17, HLA-DPB2, ZNF483, G3BP1, OR5AW1P, CPSF6, JAKMIP2, FAM169A, ZNF730, PRDM14, PHF3, RBM12B, ABHD12B, ZNF253, CXADR, FUBP1, H2BC6, USP28, MIS18BP1, RP11-255A11.4,
AASS, PCDHA11, FAR2P2, SINHCAF, H2BC14, BRWD1, PIKFYVE, IGF2BP1, ZMYM2, ZNF93, DIAPH2, CRYGEP, TEX15, H1-5, ZNF587B, GULP1, PSIP1, RP11-627K11.3, ZNF8, KNOP1, ZNF788P, H2BC5, OR13H1, KNTC1, H2BC10,
ZNF814, NLN, ZNF626, LARP7, UNC5D, NANOGP2, MGA, RP11-520B13.8, INPP5F, SNRPN, MSH2, GABRB3, QTRT1P1, TPTEP1, NUFIP2, CEBPZ, IQGAP2, LEFTY1, ZNF695, RIMS4, PCDHAC1, KCNG3, E2F5, H2AC7, ZNF644,
H3C11, CELF1, SEPHS1, MTND2P14, PTCD3, RP11-397K18.1, ARFGEF1, DCAF16, VWDE, PIPOX, HMGCR, BTAF1, ARID3B, ZNF519, NANOGP8, PIK3C2A, BNIP3P24, PPP1R9A, RASL11B, H4C6, H3C12, ATF7IP, BIRC6, TPP2, H2BC7,
LEFTY2, ADAMTS20, ATCAY, H2AC8, PIF1, STK26, CGNL1, ESCO1, MRPS30, PWWP2A, ZBTB44, H2BC8, PRM1, NUP155, IL17RD, STOX2, FREM2, LRP8, ZNF721, AGTPBP1, PHC1, PLEKHH1, GRPR, MTRNR2L11, ZNF398,
RP11-554D14.2, IGF2BP3, LRBA, LCK, PRP4K, NAP1L3, VRTN, ZNF207, HEATR1, ZNF681, POLR3G, ZNF254, GABRQ, RP11-524C21.1, FAM184A, ZNF682, ANAPC1, ICE1, ZNF813, UNC13A, CHD1, SET, ZNF776, MAPKAPK5, ORC2,
CNTNAP2, ZNF708, U2SURP, H2BC17, APELA, TERF1, GCNT2, PPP2R2B, H2AC13, RP11-240B13.2, PRKCQ, NMRK2, H4C16, CHRM3, ADAM22, TMEM178B, WDR33, PROKR1, NSD1, CALB1, ZBTB37, KIF1A, PNISR, PRKX, RBM27,
MDM4, RP11-427P5.2, MTAP, PAWR, RPL39L, RBM26, GOLGA6D, HELB, KIF5C, CER1, NODAL, ZNF826P, VSNL1, RYR2, OGDHL, DMTF1, ZNF493, FAM124A, ZNF138, ATR, TCERG1, ZDHHC19, N4BP3, HOMER1, SECISBP2,
CHD6, CACNA1I, SPRY4, TRIM33, LA16C-349E11.1, H2AC12, ZNF562, HPN, DDX17, DPY19L3, RP11-746P2.6, H1-4, PANK3, TAFA4, IGSF21, PLA2G3, CALCR, PIWIL2, RBM39, AFG2A, ZNF587, GPBP1, PRR14L, B3GALT1, H2BC13

Transcription factor: ZNF121 (zinc finger protein 121)
